Organism: Homo sapiens
Source: Enrichr library GO Molecular Function 2026
Set type: genes annotated to a Gene Ontology molecular function
Resource: http://www.geneontology.org/

Genes (49):
BLNK, CARD10, CD3E, CD3G, CDH5, DEDD2, DLG4, DLG5, DOK2, FRS2, FRS3, GAB2, GAB4, GNB1, GNB2, GNB3, GNB4, GNB5, GRB10, GRIP1, IRS1, IRS2, IRS4, LAT, LDLRAP1,
LRRK2, MAGI2, MAPK8IP3, MMS19, NCK1, NCK2, NUP62, PIK3R1, PTPN11, RGS14, ROPN1B, SH2B1, SH2B2, SH2B3, SHANK1, SHANK2, SHANK3, SHC1, SORBS1, SPAG9, SPATA2, STAP1, TRADD, TRAT1

Gene list: Signaling Receptor Complex Adaptor Activity (GO:0030159)
